Organism: Homo sapiens
Source: HGNC gene groups

Members (3):
- DEPDC5
- NPRL2
- NPRL3

Gene group: GATOR1 subcomplex
References: PMID:23723238.
Identifier: HGNC group 1394
Parent terms: subgroup of GATOR complex
